# male courtship behavior (GO:0008049)

Organism: Drosophila melanogaster
Source: FlyEnrichr library GO Biological Process 2018
Set type: genes annotated to a Gene Ontology biological process

Genes (112):
- lov (jim lovell)
- Gr58b (Gustatory receptor 58b)
- pain (painless)
- Gr9a (Gustatory receptor 9a)
- Gr98d (Gustatory receptor 98d)
- Gr66a (Gustatory receptor 66a)
- Poxn (Pox neuro)
- Nrg (Neuroglian)
- Gr21a (Gustatory receptor 21a)
- corto (corto)
- Ktl (Kctd12-like)
- Gr59b (Gustatory receptor 59b)
- egh (egghead)
- ple (pale)
- Gr97a (Gustatory receptor 97a)
- Tbh (Tyramine beta hydroxylase)
- tra (transformer)
- TfAP-2 (Transcription factor AP-2)
- tilB (touch insensitive larva B)
- 5-HT1A (5-hydroxytryptamine (serotonin) receptor 1A)
- Gr10b (Gustatory receptor 10b)
- ppk23 (pickpocket 23)
- Oamb (Octopamine receptor in mushroom bodies)
- dsx (doublesex)
- Gr59a (Gustatory receptor 59a)
- Syn (Synapsin)
- Moe (Moesin)
- pros (prospero)
- Gr39a (Gustatory receptor 39a)
- Gr93c (Gustatory receptor 93c)
- Gr2a (Gustatory receptor 2a)
- Gr22b (Gustatory receptor 22b)
- fne (found in neurons)
- Gr68a (Gustatory receptor 68a)
- orb2 (orb2)
- Gr36b (Gustatory receptor 36b)
- twz (tiwaz)
- ato (atonal)
- Gr10a (Gustatory receptor 10a)
- Alh (Alhambra)
- Adar (Adenosine deaminase acting on RNA)
- FoxP (Forkhead box P)
- nonA (no on or off transient A)
- Gr22a (Gustatory receptor 22a)
- Gr59d (Gustatory receptor 59d)
- Gr59e (Gustatory receptor 59e)
- jhamt (juvenile hormone acid methyltransferase)
- Gr36c (Gustatory receptor 36c)
- Hr39 (Hormone receptor-like in 39)
- ss (spineless)
- Gr33a (Gustatory receptor 33a)
- Gr22c (Gustatory receptor 22c)
- slo (slowpoke)
- Gr58a (Gustatory receptor 58a)
- tko (technical knockout)
- Gr22d (Gustatory receptor 22d)
- ppk29 (pickpocket 29)
- CaMKII (Calcium/calmodulin-dependent protein kinase II)
- Ir84a (Ionotropic receptor 84a)
- dlg1 (discs large 1)
- Gr22f (Gustatory receptor 22f)
- btv (beethoven)
- aay (astray)
- hec (hector)
- Fmr1 (Fragile X messenger ribonucleoprotein 1)
- Gr47b (Gustatory receptor 47b)
- Gr93b (Gustatory receptor 93b)
- amn (amnesiac)
- Nlg2 (Neuroligin 2)
- tipE (temperature-induced paralytic E)
- Gr57a (Gustatory receptor 57a)
- Gr94a (Gustatory receptor 94a)
- Gr77a (Gustatory receptor 77a)
- CASK (CASK)
- CG12316 (uncharacterized protein)
- Gr98b (Gustatory receptor 98b)
- mGluR (metabotropic Glutamate Receptor)
- Gr59c (Gustatory receptor 59c)
- dsf (dissatisfaction)
- Gr59f (Gustatory receptor 59f)
- mil (milkah)
- CheB42a (Chemosensory protein B 42a)
- Gr28a (Gustatory receptor 28a)
- Gr32a (Gustatory receptor 32a)
- cac (cacophony)
- w (white)
- 5-HT7 (5-hydroxytryptamine (serotonin) receptor 7)
- Gr43a (Gustatory receptor 43a)
- mle (maleless)
- retn (retained)
- qtc (quick-to-court)
- ppk25 (pickpocket 25)
- y (yellow)
- Gr98c (Gustatory receptor 98c)
- Tab2 (TAK1-associated binding protein 2)
- Gr39b (Gustatory receptor 39b)
- per (period)
- gb (genderblind)
- Gr36a (Gustatory receptor 36a)
- NPF (neuropeptide F)
- to (takeout)
- Gr93d (Gustatory receptor 93d)
- Gr63a (Gustatory receptor 63a)
- para (paralytic)
- Gr98a (Gustatory receptor 98a)
- Gr8a (Gustatory receptor 8a)
- Gr92a (Gustatory receptor 92a)
- Gr28b (Gustatory receptor 28b)
- Gr22e (Gustatory receptor 22e)
- fru (fruitless)
- Gr23a (Gustatory receptor 23a)
- Gr93a (Gustatory receptor 93a)
